Disease: sclerosteosis 1
Species: Danio rerio
Database: Alliance of Genome Resources disease annotations
Description: A sclerosteosis that has material basis in homozygous mutation in the SOST gene on chromosome 17q21.
Identifier: DOID:0060756
Synonyms: SOST1
Parent terms: is a sclerosteosis; is a SOST-related sclerosing bone dysplasia
Evidence codes: IEA electronic annotation

Associated genes (1):
- sost (sclerostin): implicated via orthology, IEA based on SOST (Hsa), Sost (Mmu)
